# CK2A2

Organism: Homo sapiens
Source: Harmonizome dataset Kinase Library Serine Threonine Kinome Atlas
Set type: kinase
Association: substrate-kinase associations from high-thorughput phosphoproteomics data
Measurement: protein phosphorylation by PSPA

casein kinase 2, alpha prime polypeptide.  (NCBI Entrez Gene Database, 1459)

Genes (100):
CPSF2, TRPC3, G3BP2, FIP1L1, RBPJ, MLXIP, CEP68, NPM1, NPM3, C7orf25, RRN3, PPP1R11, MCM2, NOL8, EHBP1L1, RABGAP1L, MTRES1, ASCC2, RBM6, RBM5, MRE11, VAMP4, EIF5B, HP1BP3, CLNS1A,
DNAJC2, STIMATE, LTV1, MCM3, STRN4, STRN3, PAF1, STX1B, UFL1, BZW1, PRRC2A, TRIP12, THOC5, EAPP, NUCLEOLIN, MLLT3, TELO2, SMARCA4, CCDC97, SNRK, ARID4A, SF3A1, SF3A3, RANBP3, ZCRB1,
TCOF1, PHF8, CEBPZ, NIPBL, ISY1, PAXBP1, SLC4A1AP, WDR44, SFSWAP, MYBBP1A, HDAC4, C19orf44, TYSND1, PDAP1, FOXN3, ZNF830, PCNP, PDCL, MPHOSPH10, ATP10A, UVSSA, MYCBP2, ZEB1, STIMATE-MUSTN1, PRDM4,
NOP2, MDN1, POLR1A, SUGP1, DDX54, RBM33, STK33, EIF1AD, CHD8, HSP90B1, BRF1, PRCC, SCNM1, SETD1B, BRD2, BRD3, ACBD5, PLA2G4A, WDR70, PRPF3, TFIP11, STARD13, NCAPH, MYCN, U2SURP
